# TIMM23

Organism: Homo sapiens
Source: miEAA, miRTarBase mature

microRNAs (4):
hsa-miR-196a-5p hsa-miR-125b-5p hsa-miR-484 hsa-let-7b-5p
